# hypohidrosis

Organism: Mus musculus
Source: Mouse Genome Informatics, Mammalian Phenotype annotations of single-gene genotypes

decreased sweating in response to appropriate stimuli

Genes whose perturbation gives this phenotype (1):
- Itpr2 (inositol 1,4,5-triphosphate receptor 2): Itpr2<tm1Kmik>/Itpr2<tm1Kmik> PMID:25329695

Identifier: MP:0013371
Synonyms: reduced sweating
Parent terms: is a abnormal sweat gland secretion
